Set: 16455954-TableS2
Species: Homo sapiens
Database: Harmonizome dataset GeneSigDB Published Gene Signatures
Study: PMID:16455954
Link: http://genesigdb.org/genesigdb/signaturedetail.jsp?signatureId=16455954-TableS2
Set type: PubMedID
Association: gene-PubMedID associations by PubMedID of publication reporting gene signature
Measurement: association by data aggregation

Genes (392):
IFNA13, PRICKLE4, REEP5, PCYT1A, EFCAB13, MYBL1, OR7D2, TFPI, CDH8, MERTK, MRGPRF, PGLYRP1, ICOSLG, ATP1B3, TRIM66, CDC73, RALA, MRC2, CRP, HPX, MAPRE2, PDE3A, SESN3, TFRC, OR2L1P,
CCN2, HIVEP1, SMOC1, TLR2, AIF1, FRMD6, SCD, CACNB3, NOD2, GALNT10, SORCS3, SYT1, MEX3A, MIXL1, H4C15, TFPI2, RPS2, N4BP3, SLC26A3, PLOD2, PLK2, TFAP2A, PCBP4, RHOB, MXD4,
ACE, MBOAT7, MYH10, ZFAND5, PDE4B, EIF4A2, GJB3, WFS1, BMP4, MLLT11, PTX3, PPIF, LRIG1, FN1, POLB, HIF1A, GNG11, DCBLD2, CXCR4, CACNG1, PPP2R1B, ARHGEF12, LYPLA1, PREX1, SLC22A23,
IL6ST, TGFB1I1, SMCO4, GRAP, GALNT1, UBE2H, FILIP1, CDO1, PHYKPL, TCF4, TRIB3, ZNF618, NT5DC2, WIPI1, CDH2, GFPT1, PKIA, OR7A5, WRAP53, DKK3, ARHGAP18, CALD1, WSCD2, TXNDC5, DRG1,
DBN1, MX2, ZSWIM4, SUPT20H, MUC6, MAGED2, NTN4, HOXA2, DERL2, RBM41, FPR2, TJP3, NREP, FABP4, YBX1, SVIL, RAD51B, DHX30, MRPL23, CACNA1C, DNAJB5, TM4SF1, NIPSNAP2, VPS13B, MSMB,
ZBTB3, PHACTR2, KDR, IVL, CDH12, CDC25A, TACR1, SCHIP1, CSF3, RRAD, DPYSL3, PSD3, HECW2, FAM169A, ADAMTS18, FGF5, ARHGAP29, CLEC3B, MYO1B, EFEMP1, PREX2, MCTP1, ZNF451, OR1F1, LEPR,
KHDRBS3, SEC14L1, UGT8, FAM43A, ARHGEF17, RAC3, APLN, FHOD1, PTGER1, CWC27, GUCY1A2, CLEC14A, SLC6A1, TBC1D7, LGALS1, RNF34, BNIP3, MOV10L1, COL4A1, ZNF22, EFNA1, BASP1, PLEKHB2, NINJ1, BID,
MYO10, SOCS2, AMPH, MIF, ADAM29, RBBP9, CLASP1, PLOD1, LOXL2, ARHGEF18, FRMD4A, ABRACL, DLC1, HTRA1, GPM6B, SAA1, CCR3, TXNRD2, FAR2, DAPK3, BPGM, SMS, DNAI4, MS4A12, DOCK4,
MDGA1, TMEM47, PLEKHO1, CD300A, CCL2, BCKDK, EIF3A, MAGED4, MAN1C1, EAPP, AHR, RBM15B, MTMR4, FAM156A, STARD13, GLYAT, CHIT1, ZNF253, JUNB, TSLIG3A, PLG, CTSZ, MAP1S, TAGLN2, ARHGAP6,
LHFPL2, TULP3, ID3, CXADR, RUNX2, FAM107B, MTUS1, FOXB1, SLC38A2, LY75, TRAF6, RASSF8, MT2A, PRSS23, PHLDA1, CLEC2B, NLK, PRX, HYOU1, MORC3, PCM1, DACH1, PCSK1N, ST6GAL1, RGS3,
CABLES1, GPSM1, LZTS1, IL36G, RAB5A, MAP4K4, PGR, RGS10, HOMER3, LINC03124, KCNJ6, EDIL3, SOX4, CAV2, TNFRSF17, ZBTB35, SNCA, UACA, DAP, MARCHF5, MMP14, SMURF2, COL18A1, USP31, CDC45,
SOX17, P3H3, CGRRF1, LETM1, DPYSL4, WWTR1, RFLNB, ABL2, STC2, CXCR1, SPINK7, REEP2, LXN, GASK1B, FHL1, VASH1, SLC11A1, MAP3K5, PYCR1, CXCL8, GGT5, ADD3, ENC1, DOCK2, FABP5,
RHOJ, WSB1, JAG2, MYO5A, GNRHR, CAMK2N1, SPRY2, RAPGEF6, SYNCRIP, GNAT1, STAT1, FBLN5, THBS1, VMP1, ZNF714, CD79B, CD93, MGP, TACSTD2, S100B, EXT1, NAV1, SCD5, DAB2, DNMBP,
FLT4, MARCKS, IFT52, PSEN1, DPY19L3, SERPINE1, IER3, TRIO, PDGFRL, CRISP3, CCDC186, CERK, PPP3CA, PLD1, KLF6, WDR83OS, SKIC3, LEFTY2, MRPL52, FAT1, COLGALT1, ABCA8, SPON2, CBS, GDF15,
ZNF16, EDN1, SPAM1, GDF1, FLRT2, GPRC5A, NMT2, POPDC3, PRKACB, HHIP, SLC1A5, GSTT2B, MICU1, TP53I11, ZNF827, TNFRSF10D, NOL4L, LBP, FAM124B, SMARCA1, MYH14, COL12A1, EMCN, CDH9, DUSP6,
LIMS1, SLAMF8, MLXIP, LRRK1, CDK14, KCNS2, GLS, DNAAF2, CEP170, RARRES1, UBTD1, TCF7L1, OPRM1, MSRB2, PPP1R3B, EBF1, AR
